# mmu00601 Glycosphingolipid biosynthesis lacto and neolacto series

Organism: Mus musculus
Source: miEAA, miRWalk Pathways mature

microRNAs (15):
mmu-miR-181a-5p mmu-miR-301b-3p mmu-miR-7b-5p mmu-miR-149-5p mmu-miR-17-5p mmu-miR-24-3p mmu-miR-362-5p mmu-miR-15a-5p mmu-miR-297a-5p mmu-miR-340-5p mmu-let-7b-5p mmu-miR-9-5p mmu-miR-124-3p mmu-miR-190a-5p mmu-miR-223-3p
